Organism: Homo sapiens
Source: Enrichr library Rare Diseases AutoRIF ARCHS4 Predictions
Set type: genes associated with a disease
Resource: https://amp.pharm.mssm.edu/geneshot/

Genes (200):
ABHD12, ABR, ACADVL, ACP2, ACSL1, ADIPOR2, AGPAT3, AKT1, ALDH4A1, ANAPC2, ANXA11, AP1B1, APH1A, APLP2, APOC1, ARAP1, ARF3, ARHGEF10L, ARHGEF11, ARHGEF2, ARL8A, ARSA, ATRN, ATXN7L3, BAG6,
BCL2L2, BCL3, BOK, BSG, C2, CAMTA2, CAPNS1, CAPZB, CD68, CD81, CDC42BPB, CDC50A, CEBPB, CENPB, CERS2, CHMP4B, CHPF2, CLCN7, CLPTM1, CMTR1, CREG1, CTDSP1, CTDSP2, CTSA, CTSD,
CTSZ, CYP27A1, DGKZ, DLST, DNAJB2, DNAJC5, DNM2, DPP7, EHBP1L1, EHD1, EPHX1, ERGIC1, ESRRA, FCGRT, FLII, FURIN, GAA, GAK, GANAB, GAS7, GLUD1, GNAI2, GNB1, GNB2, GNS,
GPR107, GRAMD4, GRINA, GRN, H6PD, HEXB, IL13RA1, ILRUN, INF2, ISY1-RAB43, ITPK1, KHNYN, KIAA2013, KLF13, KLF16, LAMP1, LASP1, LRP10, MAN2B1, MAOB, MAP3K11, MAPKAPK2, MGAT1, MGAT4B, MGLL,
MINK1, MOGS, MYO9B, NACC2, NAGLU, NAPA, NDST1, NFE2L1, NINJ1, NOMO1, NOMO2, NOP9, NUCB1, OGDH, OGFR, P4HB, PACSIN2, PARP10, PC, PFKFB3, PIP5K1C, PLEKHM2, PLEKHO2, PLXNB2, PNPLA6,
POR, PPP1R9B, PPP3R1, PPP6R1, PPP6R2, PRKACA, PRKCD, PSAP, PTPA, RAB1B, RAB35, RAB5B, RAB5C, RAPGEF1, RER1, RPS6KA4, RRBP1, RUSF1, RXRA, SBF1, SBNO2, SCAF1, SDF4, SEC61A1, SH3BP5L,
SIRPA, SLC15A3, SLC38A10, SLC39A7, SLC66A2, SMG5, SQOR, SQSTM1, SRPRA, ST6GALNAC6, STAT3, STAT6, STIM1, STK40, STOM, SUN2, SURF4, SZRD1, TAOK2, TBC1D2B, TBC1D9B, TEF, TFE3, TGOLN2, TLE5,
TLN1, TMBIM1, TMEM127, TMEM259, TMEM63B, TMT1A, TNFRSF1A, TNIP1, TNS3, TOLLIP, TOM1, TPCN1, TPP1, TPRG1L, TRIM25, UNC93B1, UPF1, USF2, WBP2, WDR1, WDR81, WDTC1, ZC3H7B, ZDHHC5, ZER1

Gene list: Familial encephalopathy with neuroserpin inclusion bodies
